Organism: Homo sapiens
Source: miEAA, GO Annotations indirect mature

microRNAs (779):
hsa-let-7a-5p hsa-let-7b-5p hsa-let-7c-5p hsa-let-7g-5p hsa-miR-1-3p hsa-miR-101-3p hsa-miR-101-5p hsa-miR-103a-3p hsa-miR-106b-5p hsa-miR-107 hsa-miR-10a-5p hsa-miR-10b-5p hsa-miR-1178-3p hsa-miR-1178-5p hsa-miR-1202 hsa-miR-1205 hsa-miR-1207-5p hsa-miR-122-5p hsa-miR-1226-3p hsa-miR-1226-5p hsa-miR-1227-5p hsa-miR-1228-3p hsa-miR-1233-5p hsa-miR-1238-3p hsa-miR-124-3p
hsa-miR-1249-5p hsa-miR-1251-5p hsa-miR-1252-3p hsa-miR-1252-5p hsa-miR-1255a hsa-miR-1255b-5p hsa-miR-125a-3p hsa-miR-125a-5p hsa-miR-126-3p hsa-miR-1267 hsa-miR-1272 hsa-miR-1273h-5p hsa-miR-1275 hsa-miR-1276 hsa-miR-1277-5p hsa-miR-128-1-5p hsa-miR-128-2-5p hsa-miR-128-3p hsa-miR-1283 hsa-miR-1285-3p hsa-miR-1286 hsa-miR-1287-5p hsa-miR-1288-5p hsa-miR-1290 hsa-miR-1294
hsa-miR-1295a hsa-miR-1296-3p hsa-miR-1298-3p hsa-miR-1299 hsa-miR-1304-3p hsa-miR-1306-5p hsa-miR-1321 hsa-miR-1322 hsa-miR-1324 hsa-miR-133a-5p hsa-miR-133b hsa-miR-1343-3p hsa-miR-1343-5p hsa-miR-136-5p hsa-miR-137-3p hsa-miR-138-1-3p hsa-miR-138-5p hsa-miR-139-3p hsa-miR-140-3p hsa-miR-140-5p hsa-miR-142-3p hsa-miR-142-5p hsa-miR-143-3p hsa-miR-143-5p hsa-miR-144-3p
hsa-miR-145-5p hsa-miR-146a-5p hsa-miR-146b-5p hsa-miR-148a-3p hsa-miR-149-3p hsa-miR-149-5p hsa-miR-150-5p hsa-miR-152-3p hsa-miR-152-5p hsa-miR-153-3p hsa-miR-155-5p hsa-miR-15a-5p hsa-miR-15b-5p hsa-miR-16-1-3p hsa-miR-16-5p hsa-miR-17-3p hsa-miR-17-5p hsa-miR-181a-5p hsa-miR-182-3p hsa-miR-1827 hsa-miR-183-3p hsa-miR-183-5p hsa-miR-185-5p hsa-miR-186-5p hsa-miR-187-5p
hsa-miR-18a-5p hsa-miR-1908-5p hsa-miR-1909-3p hsa-miR-190a-3p hsa-miR-191-5p hsa-miR-1910-3p hsa-miR-1913 hsa-miR-1914-3p hsa-miR-192-5p hsa-miR-193a-3p hsa-miR-193b-3p hsa-miR-194-5p hsa-miR-195-5p hsa-miR-196a-5p hsa-miR-197-3p hsa-miR-1976 hsa-miR-19a-3p hsa-miR-19b-3p hsa-miR-200b-3p hsa-miR-200b-5p hsa-miR-200c-3p hsa-miR-202-3p hsa-miR-203a-5p hsa-miR-203b-3p hsa-miR-204-3p
hsa-miR-204-5p hsa-miR-205-5p hsa-miR-2054 hsa-miR-206 hsa-miR-20a-5p hsa-miR-20b-5p hsa-miR-21-5p hsa-miR-2110 hsa-miR-2114-5p hsa-miR-2115-3p hsa-miR-2116-3p hsa-miR-2116-5p hsa-miR-212-3p hsa-miR-214-3p hsa-miR-215-5p hsa-miR-216a-3p hsa-miR-216a-5p hsa-miR-218-1-3p hsa-miR-218-5p hsa-miR-219b-3p hsa-miR-22-5p hsa-miR-221-3p hsa-miR-222-3p hsa-miR-223-5p hsa-miR-224-5p
hsa-miR-2276-5p hsa-miR-2278 hsa-miR-2355-5p hsa-miR-2392 hsa-miR-23a-3p hsa-miR-23b-3p hsa-miR-24-1-5p hsa-miR-24-2-5p hsa-miR-24-3p hsa-miR-2467-3p hsa-miR-25-5p hsa-miR-2682-5p hsa-miR-26a-2-3p hsa-miR-26a-5p hsa-miR-26b-5p hsa-miR-27b-5p hsa-miR-2861 hsa-miR-297 hsa-miR-29a-3p hsa-miR-29a-5p hsa-miR-29b-3p hsa-miR-29c-3p hsa-miR-300 hsa-miR-302a-3p hsa-miR-302a-5p
hsa-miR-302b-3p hsa-miR-302c-3p hsa-miR-302d-3p hsa-miR-302e hsa-miR-302f hsa-miR-3065-3p hsa-miR-30a-5p hsa-miR-30b-3p hsa-miR-30b-5p hsa-miR-30c-1-3p hsa-miR-30c-2-3p hsa-miR-30c-5p hsa-miR-31-3p hsa-miR-31-5p hsa-miR-3121-5p hsa-miR-3122 hsa-miR-3123 hsa-miR-3126-5p hsa-miR-3127-3p hsa-miR-3133 hsa-miR-3135b hsa-miR-3150a-3p hsa-miR-3153 hsa-miR-3155a hsa-miR-3155b
hsa-miR-3156-3p hsa-miR-3160-5p hsa-miR-3165 hsa-miR-3166 hsa-miR-3169 hsa-miR-3175 hsa-miR-3178 hsa-miR-3179 hsa-miR-3180-5p hsa-miR-3183 hsa-miR-3187-3p hsa-miR-3187-5p hsa-miR-3189-5p hsa-miR-3190-3p hsa-miR-3190-5p hsa-miR-3191-3p hsa-miR-3191-5p hsa-miR-3192-5p hsa-miR-3194-5p hsa-miR-3197 hsa-miR-32-5p hsa-miR-3201 hsa-miR-3202 hsa-miR-320a-3p hsa-miR-320c
hsa-miR-323b-5p hsa-miR-324-3p hsa-miR-326 hsa-miR-329-3p hsa-miR-330-5p hsa-miR-331-5p hsa-miR-335-5p hsa-miR-338-3p hsa-miR-338-5p hsa-miR-33a-5p hsa-miR-33b-5p hsa-miR-340-3p hsa-miR-340-5p hsa-miR-342-3p hsa-miR-346 hsa-miR-34a-5p hsa-miR-34b-5p hsa-miR-34c-5p hsa-miR-361-5p hsa-miR-3612 hsa-miR-3613-3p hsa-miR-362-3p hsa-miR-3621 hsa-miR-3622a-3p hsa-miR-3622b-3p
hsa-miR-3622b-5p hsa-miR-3646 hsa-miR-3652 hsa-miR-3658 hsa-miR-365a-3p hsa-miR-365b-3p hsa-miR-3661 hsa-miR-3662 hsa-miR-3663-5p hsa-miR-3664-3p hsa-miR-3664-5p hsa-miR-3665 hsa-miR-3667-3p hsa-miR-367-5p hsa-miR-3678-3p hsa-miR-3680-3p hsa-miR-3681-3p hsa-miR-3686 hsa-miR-3688-3p hsa-miR-3689a-3p hsa-miR-3689b-3p hsa-miR-3689c hsa-miR-369-3p hsa-miR-3691-5p hsa-miR-3692-5p
hsa-miR-370-3p hsa-miR-3714 hsa-miR-371a-5p hsa-miR-371b-5p hsa-miR-372-3p hsa-miR-372-5p hsa-miR-373-3p hsa-miR-373-5p hsa-miR-374a-3p hsa-miR-374a-5p hsa-miR-374b-5p hsa-miR-374c-5p hsa-miR-375-3p hsa-miR-376a-3p hsa-miR-377-3p hsa-miR-377-5p hsa-miR-381-3p hsa-miR-381-5p hsa-miR-382-5p hsa-miR-383-3p hsa-miR-3909 hsa-miR-3910 hsa-miR-3913-3p hsa-miR-3913-5p hsa-miR-3915
hsa-miR-3920 hsa-miR-3924 hsa-miR-3925-3p hsa-miR-3928-3p hsa-miR-3929 hsa-miR-3934-3p hsa-miR-3934-5p hsa-miR-3936 hsa-miR-3937 hsa-miR-3941 hsa-miR-3972 hsa-miR-3973 hsa-miR-3978 hsa-miR-410-5p hsa-miR-412-3p hsa-miR-424-5p hsa-miR-425-3p hsa-miR-4255 hsa-miR-4257 hsa-miR-4260 hsa-miR-4271 hsa-miR-4283 hsa-miR-4284 hsa-miR-4299 hsa-miR-4301
hsa-miR-4306 hsa-miR-4311 hsa-miR-4314 hsa-miR-4316 hsa-miR-4317 hsa-miR-4326 hsa-miR-4423-3p hsa-miR-4430 hsa-miR-4433a-3p hsa-miR-4433b-3p hsa-miR-4435 hsa-miR-4437 hsa-miR-4446-3p hsa-miR-4447 hsa-miR-4455 hsa-miR-4456 hsa-miR-4468 hsa-miR-4469 hsa-miR-4472 hsa-miR-4478 hsa-miR-448 hsa-miR-4481 hsa-miR-4484 hsa-miR-4485-5p hsa-miR-449a
hsa-miR-449b-5p hsa-miR-449c-5p hsa-miR-4505 hsa-miR-450a-1-3p hsa-miR-450a-2-3p hsa-miR-450b-3p hsa-miR-450b-5p hsa-miR-4510 hsa-miR-4517 hsa-miR-4519 hsa-miR-452-5p hsa-miR-4520-2-3p hsa-miR-4520-3p hsa-miR-4523 hsa-miR-4524a-5p hsa-miR-4524b-5p hsa-miR-4525 hsa-miR-4528 hsa-miR-4529-5p hsa-miR-4533 hsa-miR-4536-5p hsa-miR-4537 hsa-miR-455-3p hsa-miR-455-5p hsa-miR-4632-3p
hsa-miR-4635 hsa-miR-4639-3p hsa-miR-4640-5p hsa-miR-4643 hsa-miR-4644 hsa-miR-4646-5p hsa-miR-4649-3p hsa-miR-466 hsa-miR-4661-3p hsa-miR-4662a-5p hsa-miR-4665-5p hsa-miR-4667-5p hsa-miR-4668-3p hsa-miR-4668-5p hsa-miR-4675 hsa-miR-4676-3p hsa-miR-4677-5p hsa-miR-4678 hsa-miR-4683 hsa-miR-4684-5p hsa-miR-4685-5p hsa-miR-4686 hsa-miR-4687-3p hsa-miR-4691-3p hsa-miR-4691-5p
hsa-miR-4693-3p hsa-miR-4695-5p hsa-miR-4700-5p hsa-miR-4701-5p hsa-miR-4706 hsa-miR-4709-3p hsa-miR-4713-3p hsa-miR-4713-5p hsa-miR-4716-3p hsa-miR-4716-5p hsa-miR-4720-3p hsa-miR-4721 hsa-miR-4722-5p hsa-miR-4723-3p hsa-miR-4723-5p hsa-miR-4725-3p hsa-miR-4725-5p hsa-miR-4726-5p hsa-miR-4728-3p hsa-miR-4728-5p hsa-miR-4731-5p hsa-miR-4732-3p hsa-miR-4733-3p hsa-miR-4734 hsa-miR-4736
hsa-miR-4739 hsa-miR-4741 hsa-miR-4745-5p hsa-miR-4747-5p hsa-miR-4749-5p hsa-miR-4753-5p hsa-miR-4755-3p hsa-miR-4756-5p hsa-miR-4757-5p hsa-miR-4758-3p hsa-miR-4763-3p hsa-miR-4766-5p hsa-miR-4768-3p hsa-miR-4778-3p hsa-miR-4779 hsa-miR-4781-3p hsa-miR-4781-5p hsa-miR-4782-5p hsa-miR-4786-5p hsa-miR-4789-3p hsa-miR-4789-5p hsa-miR-4790-3p hsa-miR-4791 hsa-miR-4793-5p hsa-miR-4794
hsa-miR-4796-3p hsa-miR-4797-5p hsa-miR-4802-5p hsa-miR-483-3p hsa-miR-483-5p hsa-miR-484 hsa-miR-485-5p hsa-miR-486-3p hsa-miR-486-5p hsa-miR-487a-3p hsa-miR-490-3p hsa-miR-494-5p hsa-miR-495-5p hsa-miR-497-5p hsa-miR-5006-5p hsa-miR-5007-5p hsa-miR-500a-3p hsa-miR-501-5p hsa-miR-5010-5p hsa-miR-5011-5p hsa-miR-503-5p hsa-miR-504-3p hsa-miR-504-5p hsa-miR-507 hsa-miR-5089-3p
hsa-miR-5089-5p hsa-miR-5090 hsa-miR-5093 hsa-miR-510-5p hsa-miR-511-3p hsa-miR-512-3p hsa-miR-512-5p hsa-miR-514a-5p hsa-miR-516b-5p hsa-miR-517-5p hsa-miR-5189-5p hsa-miR-518a-3p hsa-miR-518b hsa-miR-518c-3p hsa-miR-518c-5p hsa-miR-518d-3p hsa-miR-518e-3p hsa-miR-518f-3p hsa-miR-5192 hsa-miR-5193 hsa-miR-5194 hsa-miR-5195-5p hsa-miR-5196-5p hsa-miR-5197-3p hsa-miR-519a-3p
hsa-miR-519b-3p hsa-miR-519c-3p hsa-miR-519d-3p hsa-miR-520a-3p hsa-miR-520b-3p hsa-miR-520c-3p hsa-miR-520d-3p hsa-miR-520d-5p hsa-miR-520e-3p hsa-miR-524-5p hsa-miR-526b-5p hsa-miR-532-3p hsa-miR-541-3p hsa-miR-542-3p hsa-miR-542-5p hsa-miR-548ac hsa-miR-548an hsa-miR-548av-5p hsa-miR-548bb-3p hsa-miR-548c-3p hsa-miR-548d-3p hsa-miR-548h-3p hsa-miR-548k hsa-miR-548s hsa-miR-548z
hsa-miR-557 hsa-miR-5572 hsa-miR-5580-3p hsa-miR-5580-5p hsa-miR-5583-3p hsa-miR-5585-3p hsa-miR-5587-5p hsa-miR-5588-3p hsa-miR-5589-5p hsa-miR-567 hsa-miR-569 hsa-miR-5690 hsa-miR-5692a hsa-miR-5692b hsa-miR-5692c hsa-miR-5693 hsa-miR-5698 hsa-miR-5699-5p hsa-miR-570-3p hsa-miR-5700 hsa-miR-5706 hsa-miR-574-3p hsa-miR-574-5p hsa-miR-576-5p hsa-miR-577
hsa-miR-5787 hsa-miR-582-3p hsa-miR-582-5p hsa-miR-583 hsa-miR-586 hsa-miR-588 hsa-miR-592 hsa-miR-597-3p hsa-miR-597-5p hsa-miR-603 hsa-miR-605-3p hsa-miR-607 hsa-miR-6071 hsa-miR-6077 hsa-miR-6086 hsa-miR-6089 hsa-miR-612 hsa-miR-6124 hsa-miR-6127 hsa-miR-6128 hsa-miR-6129 hsa-miR-6130 hsa-miR-6131 hsa-miR-6132 hsa-miR-6133
hsa-miR-615-3p hsa-miR-616-5p hsa-miR-619-3p hsa-miR-619-5p hsa-miR-624-3p hsa-miR-625-5p hsa-miR-627-3p hsa-miR-631 hsa-miR-633 hsa-miR-637 hsa-miR-638 hsa-miR-642a-5p hsa-miR-646 hsa-miR-6499-3p hsa-miR-6499-5p hsa-miR-650 hsa-miR-6502-3p hsa-miR-6504-3p hsa-miR-6505-5p hsa-miR-6506-5p hsa-miR-6507-5p hsa-miR-6508-3p hsa-miR-6508-5p hsa-miR-6509-5p hsa-miR-651-3p
hsa-miR-6511a-5p hsa-miR-6512-3p hsa-miR-6513-3p hsa-miR-6513-5p hsa-miR-6515-3p hsa-miR-6515-5p hsa-miR-6516-5p hsa-miR-652-3p hsa-miR-654-5p hsa-miR-655-3p hsa-miR-656-3p hsa-miR-658 hsa-miR-660-3p hsa-miR-663a hsa-miR-664a-5p hsa-miR-665 hsa-miR-670-3p hsa-miR-6720-5p hsa-miR-6721-5p hsa-miR-6722-3p hsa-miR-6729-3p hsa-miR-6731-5p hsa-miR-6733-3p hsa-miR-6733-5p hsa-miR-6734-5p
hsa-miR-6738-5p hsa-miR-6739-5p hsa-miR-6742-3p hsa-miR-6744-3p hsa-miR-6744-5p hsa-miR-6746-3p hsa-miR-6746-5p hsa-miR-6749-3p hsa-miR-6751-5p hsa-miR-6752-5p hsa-miR-6753-5p hsa-miR-6754-3p hsa-miR-6755-5p hsa-miR-6756-3p hsa-miR-6757-5p hsa-miR-6759-3p hsa-miR-6761-5p hsa-miR-6762-5p hsa-miR-6763-5p hsa-miR-6764-3p hsa-miR-6765-5p hsa-miR-6768-3p hsa-miR-6769a-5p hsa-miR-6769b-3p hsa-miR-6769b-5p
hsa-miR-6771-3p hsa-miR-6771-5p hsa-miR-6775-5p hsa-miR-6776-5p hsa-miR-6778-5p hsa-miR-6779-5p hsa-miR-6780a-3p hsa-miR-6780a-5p hsa-miR-6780b-5p hsa-miR-6782-3p hsa-miR-6783-3p hsa-miR-6785-5p hsa-miR-6787-5p hsa-miR-6788-5p hsa-miR-6792-3p hsa-miR-6794-3p hsa-miR-6794-5p hsa-miR-6797-5p hsa-miR-6799-5p hsa-miR-6800-3p hsa-miR-6803-5p hsa-miR-6804-3p hsa-miR-6804-5p hsa-miR-6805-5p hsa-miR-6807-5p
hsa-miR-6808-5p hsa-miR-6810-5p hsa-miR-6816-3p hsa-miR-6817-3p hsa-miR-6823-5p hsa-miR-6824-3p hsa-miR-6825-5p hsa-miR-6827-3p hsa-miR-6834-5p hsa-miR-6835-5p hsa-miR-6836-5p hsa-miR-6837-3p hsa-miR-6837-5p hsa-miR-6838-5p hsa-miR-6840-3p hsa-miR-6842-3p hsa-miR-6842-5p hsa-miR-6844 hsa-miR-6845-3p hsa-miR-6845-5p hsa-miR-6846-5p hsa-miR-6847-5p hsa-miR-6848-5p hsa-miR-6849-3p hsa-miR-6852-3p
hsa-miR-6852-5p hsa-miR-6857-5p hsa-miR-6858-3p hsa-miR-6860 hsa-miR-6861-5p hsa-miR-6867-5p hsa-miR-6870-5p hsa-miR-6871-3p hsa-miR-6871-5p hsa-miR-6872-3p hsa-miR-6873-3p hsa-miR-6875-5p hsa-miR-6877-5p hsa-miR-6878-3p hsa-miR-6878-5p hsa-miR-6881-3p hsa-miR-6881-5p hsa-miR-6882-3p hsa-miR-6883-5p hsa-miR-6884-3p hsa-miR-6884-5p hsa-miR-6888-5p hsa-miR-6892-3p hsa-miR-6893-3p hsa-miR-6893-5p
hsa-miR-6895-3p hsa-miR-6895-5p hsa-miR-7-5p hsa-miR-7106-5p hsa-miR-711 hsa-miR-7110-3p hsa-miR-7110-5p hsa-miR-7111-3p hsa-miR-7111-5p hsa-miR-7112-5p hsa-miR-7113-5p hsa-miR-7150 hsa-miR-7155-5p hsa-miR-7158-3p hsa-miR-7160-5p hsa-miR-744-5p hsa-miR-758-5p hsa-miR-760 hsa-miR-764 hsa-miR-766-3p hsa-miR-769-3p hsa-miR-7851-3p hsa-miR-7856-5p hsa-miR-7977 hsa-miR-8054
hsa-miR-8062 hsa-miR-8067 hsa-miR-8076 hsa-miR-8084 hsa-miR-8085 hsa-miR-8089 hsa-miR-8485 hsa-miR-873-5p hsa-miR-875-3p hsa-miR-877-3p hsa-miR-885-5p hsa-miR-887-5p hsa-miR-888-5p hsa-miR-889-5p hsa-miR-892b hsa-miR-892c-3p hsa-miR-9-5p hsa-miR-922 hsa-miR-924 hsa-miR-92a-2-5p hsa-miR-92a-3p hsa-miR-92b-3p hsa-miR-92b-5p hsa-miR-93-3p hsa-miR-93-5p
hsa-miR-939-3p hsa-miR-939-5p hsa-miR-940 hsa-miR-98-5p

microRNA set: substrate adhesion-dependent cell spreading (GO:0034446)
